Organism: Mus musculus
Source: miEAA, TransmiR Transcription factors precursor

microRNAs (650):
mmu-mir-30e, mmu-mir-6903, mmu-mir-684-1, mmu-mir-126a, mmu-mir-684-2, mmu-mir-7088, mmu-mir-6538, mmu-mir-744, mmu-mir-499, mmu-mir-7057, mmu-mir-205, mmu-mir-3067, mmu-mir-7042, mmu-mir-1949, mmu-mir-203, mmu-mir-6968, mmu-mir-6965, mmu-mir-29c, mmu-mir-763, mmu-mir-191, mmu-mir-7020, mmu-mir-7026, mmu-mir-5125, mmu-mir-497a, mmu-mir-705,
mmu-mir-6938, mmu-mir-12191, mmu-mir-107, mmu-mir-664, mmu-mir-7002, mmu-mir-30c-1, mmu-mir-802, mmu-mir-7578, mmu-mir-8116, mmu-mir-7006, mmu-mir-7668, mmu-mir-7664, mmu-mir-6930, mmu-mir-8105, mmu-mir-695, mmu-mir-26a-1, mmu-mir-12180, mmu-mir-8097, mmu-mir-7053, mmu-mir-6988, mmu-mir-7115, mmu-mir-6397, mmu-mir-6920, mmu-let-7f-1, mmu-mir-615,
mmu-mir-6967-1, mmu-mir-1947, mmu-mir-6975, mmu-mir-6400, mmu-mir-3473f, mmu-mir-6917, mmu-mir-152, mmu-mir-7659, mmu-mir-6942, mmu-mir-12178, mmu-mir-1903, mmu-mir-7012, mmu-mir-762, mmu-mir-1934, mmu-mir-3094, mmu-mir-1198, mmu-mir-15a, mmu-mir-196a-1, mmu-mir-3060, mmu-mir-3100, mmu-mir-7078, mmu-mir-6950, mmu-mir-7031, mmu-mir-6897, mmu-mir-125a,
mmu-mir-7067, mmu-mir-713, mmu-mir-7019, mmu-mir-12196, mmu-mir-7672, mmu-mir-8096, mmu-mir-30c-2, mmu-mir-6402, mmu-mir-6963, mmu-mir-7683, mmu-mir-7654, mmu-mir-6933, mmu-mir-1970b, mmu-mir-7070, mmu-mir-6981, mmu-mir-6916, mmu-mir-702, mmu-mir-365-2, mmu-mir-6978, mmu-mir-6953, mmu-mir-486b, mmu-mir-12181, mmu-mir-3083b, mmu-mir-6902, mmu-mir-1967,
mmu-mir-340, mmu-mir-719, mmu-mir-5616, mmu-mir-6998, mmu-mir-335, mmu-mir-7092, mmu-mir-877, mmu-mir-7009, mmu-mir-497b, mmu-mir-7219, mmu-mir-1291, mmu-mir-692-1, mmu-mir-6934, mmu-mir-92a-1, mmu-mir-8109, mmu-mir-6907, mmu-mir-1943, mmu-mir-598, mmu-mir-761, mmu-mir-1958, mmu-mir-3082, mmu-mir-7649, mmu-mir-7027, mmu-mir-1231, mmu-mir-7236,
mmu-mir-3572, mmu-mir-7025, mmu-mir-6386, mmu-mir-7061, mmu-mir-5618, mmu-mir-27a, mmu-mir-6516, mmu-mir-28a, mmu-mir-22, mmu-mir-320, mmu-mir-6991, mmu-mir-6904, mmu-mir-1929, mmu-mir-92b, mmu-mir-6946, mmu-mir-6418, mmu-mir-501, mmu-mir-1249, mmu-mir-130a, mmu-let-7i, mmu-mir-7011, mmu-mir-7687, mmu-mir-1960, mmu-mir-1962, mmu-mir-700,
mmu-mir-7072, mmu-mir-7068, mmu-mir-7022, mmu-mir-17, mmu-mir-5123, mmu-mir-292b, mmu-mir-12205, mmu-mir-3112, mmu-mir-9-1, mmu-mir-5113, mmu-mir-1843a, mmu-mir-3960, mmu-mir-6374, mmu-mir-8099-1, mmu-mir-331, mmu-mir-8120, mmu-mir-7661, mmu-mir-6992, mmu-mir-5132, mmu-mir-6959, mmu-mir-7000, mmu-mir-106b, mmu-mir-7021, mmu-mir-7084, mmu-mir-7032,
mmu-mir-1839, mmu-mir-7003, mmu-mir-7041, mmu-mir-7005, mmu-mir-5709, mmu-mir-7083, mmu-mir-181b-1, mmu-mir-7036b, mmu-mir-3089, mmu-mir-125b-2, mmu-mir-6990, mmu-mir-5134, mmu-mir-7671, mmu-mir-7647, mmu-mir-101c, mmu-mir-6366, mmu-let-7a-1, mmu-mir-694, mmu-mir-150, mmu-mir-1948, mmu-mir-210, mmu-let-7c-1, mmu-mir-192, mmu-mir-32, mmu-mir-7051,
mmu-mir-351, mmu-mir-3079, mmu-mir-1904, mmu-mir-503, mmu-mir-500, mmu-mir-3474, mmu-let-7f-2, mmu-mir-1907, mmu-mir-34b, mmu-mir-3065, mmu-mir-3095, mmu-mir-674, mmu-mir-3066, mmu-mir-5110, mmu-mir-15b, mmu-mir-6928, mmu-mir-3057, mmu-mir-693, mmu-mir-7073, mmu-mir-5100, mmu-mir-5615-2, mmu-mir-151, mmu-mir-6345, mmu-mir-362, mmu-mir-7653,
mmu-mir-6364, mmu-mir-1191b, mmu-mir-1954, mmu-mir-3069, mmu-mir-19b-1, mmu-mir-6537, mmu-mir-96, mmu-mir-6989, mmu-mir-6371, mmu-mir-29b-1, mmu-mir-9-3, mmu-mir-574, mmu-mir-7243, mmu-mir-181a-1, mmu-mir-378a, mmu-mir-6919, mmu-mir-5114, mmu-mir-449a, mmu-mir-12201, mmu-mir-1982, mmu-mir-12187, mmu-mir-6921, mmu-mir-1945, mmu-mir-7651, mmu-mir-5046,
mmu-mir-3086, mmu-mir-6358, mmu-mir-7028, mmu-mir-12186, mmu-mir-6986, mmu-mir-688, mmu-mir-6239, mmu-mir-7650, mmu-mir-3073b, mmu-mir-100, mmu-mir-7657, mmu-mir-6900, mmu-mir-5619, mmu-mir-7087, mmu-mir-143, mmu-mir-7043, mmu-mir-12193, mmu-mir-1950, mmu-mir-7227, mmu-mir-7666, mmu-mir-1894, mmu-mir-128-1, mmu-mir-5617, mmu-mir-1936, mmu-mir-10b,
mmu-mir-6913, mmu-mir-5623, mmu-mir-24-2, mmu-mir-290b, mmu-mir-338, mmu-mir-6947, mmu-mir-7040, mmu-mir-1966, mmu-mir-3470a, mmu-mir-1955, mmu-mir-7082, mmu-mir-872, mmu-mir-6391, mmu-mir-23a, mmu-mir-129-2, mmu-mir-6948, mmu-mir-8112, mmu-mir-7017, mmu-mir-1192, mmu-mir-5112, mmu-mir-686, mmu-mir-701, mmu-mir-698, mmu-mir-1964, mmu-mir-449c,
mmu-mir-7116, mmu-mir-3092, mmu-mir-140, mmu-mir-5116, mmu-mir-7047, mmu-mir-6925, mmu-mir-7048, mmu-mir-7226, mmu-mir-7075, mmu-mir-223, mmu-mir-7091, mmu-mir-6394, mmu-mir-343, mmu-mir-122b, mmu-mir-7670, mmu-mir-7013, mmu-mir-7669, mmu-mir-6909, mmu-mir-7214, mmu-mir-12185, mmu-mir-3064, mmu-mir-5103, mmu-mir-103-1, mmu-mir-3058, mmu-mir-3620,
mmu-mir-2139, mmu-mir-1942, mmu-mir-532, mmu-mir-341, mmu-mir-6951, mmu-mir-30d, mmu-mir-3971, mmu-mir-8114, mmu-mir-9b-1, mmu-mir-5615-1, mmu-mir-3109, mmu-mir-6376, mmu-mir-147, mmu-mir-1843b, mmu-mir-1906-1, mmu-mir-12198, mmu-mir-7023, mmu-mir-7079, mmu-mir-1188, mmu-mir-12194, mmu-mir-23b, mmu-mir-5101, mmu-mir-101b, mmu-mir-149, mmu-let-7a-2,
mmu-mir-8108, mmu-mir-7069, mmu-mir-2137, mmu-mir-6715, mmu-mir-7055, mmu-mir-218-2, mmu-mir-5627, mmu-mir-704, mmu-mir-3108, mmu-mir-6994, mmu-mir-7090, mmu-mir-6546, mmu-mir-7212, mmu-mir-7004, mmu-mir-6392, mmu-mir-5620, mmu-mir-3087, mmu-mir-12182, mmu-mir-6922, mmu-mir-423, mmu-mir-5118, mmu-mir-5135, mmu-mir-7676-2, mmu-mir-8101, mmu-mir-7675,
mmu-mir-760, mmu-mir-6939, mmu-mir-7231, mmu-mir-25, mmu-mir-455, mmu-mir-3084-2, mmu-mir-3076, mmu-mir-3091, mmu-mir-12197, mmu-mir-6896, mmu-mir-6943, mmu-mir-3104, mmu-mir-3113, mmu-mir-7038, mmu-mir-1893, mmu-mir-3098, mmu-mir-7652, mmu-mir-7081, mmu-mir-6984, mmu-mir-7080, mmu-mir-3071, mmu-mir-687, mmu-mir-1970c, mmu-mir-195a, mmu-mir-7029,
mmu-mir-7235, mmu-mir-8118, mmu-mir-6967-2, mmu-mir-7648, mmu-mir-6936, mmu-mir-1190, mmu-mir-3101, mmu-mir-7085, mmu-mir-6987, mmu-mir-709, mmu-mir-706, mmu-mir-7066, mmu-mir-93, mmu-mir-301a, mmu-mir-1898, mmu-mir-8111, mmu-let-7b, mmu-mir-5133, mmu-mir-8094, mmu-mir-3075, mmu-mir-6977, mmu-mir-3093, mmu-mir-7064, mmu-mir-19a, mmu-mir-193b,
mmu-mir-12192, mmu-mir-7054, mmu-mir-29b-2, mmu-mir-7237, mmu-mir-5107, mmu-mir-3074-1, mmu-mir-7674, mmu-mir-345, mmu-mir-770, mmu-mir-7008, mmu-mir-6971, mmu-mir-7077, mmu-mir-6918, mmu-mir-6399, mmu-mir-7222, mmu-mir-5624, mmu-mir-103-2, mmu-mir-6540, mmu-mir-8098, mmu-mir-6929, mmu-mir-6349, mmu-mir-6931, mmu-mir-6899, mmu-mir-6956, mmu-mir-6937,
mmu-mir-652, mmu-mir-6353, mmu-mir-3103, mmu-mir-7646, mmu-mir-5122, mmu-mir-1902, mmu-mir-6958, mmu-mir-6236, mmu-let-7e, mmu-mir-6403, mmu-mir-3102, mmu-mir-7658, mmu-mir-99b, mmu-mir-7034, mmu-mir-7076, mmu-mir-1271, mmu-mir-1b, mmu-mir-7001, mmu-mir-8107, mmu-mir-7024, mmu-mir-6962, mmu-mir-3618, mmu-mir-7117, mmu-mir-6999, mmu-mir-1956,
mmu-mir-12202, mmu-mir-8115, mmu-mir-6993, mmu-mir-34c, mmu-mir-7039, mmu-mir-6964, mmu-mir-6908, mmu-mir-3062, mmu-mir-721, mmu-mir-677, mmu-mir-7015, mmu-mir-342, mmu-mir-708, mmu-mir-671, mmu-mir-8113, mmu-mir-1199, mmu-mir-7677, mmu-mir-27b, mmu-mir-8093, mmu-mir-1931, mmu-mir-707, mmu-mir-5121, mmu-mir-6905, mmu-mir-3074-2, mmu-mir-7662,
mmu-mir-7030, mmu-mir-1951, mmu-mir-7046, mmu-mir-6973a, mmu-mir-322, mmu-mir-3473d, mmu-mir-1892, mmu-mir-139, mmu-mir-1668, mmu-mir-5104b, mmu-mir-7018, mmu-mir-99a, mmu-mir-7033, mmu-mir-7049, mmu-mir-146b, mmu-mir-215, mmu-mir-7119, mmu-mir-6970, mmu-mir-6940, mmu-mir-7071, mmu-mir-6910, mmu-mir-6952, mmu-mir-3084-1, mmu-mir-3569, mmu-mir-16-2,
mmu-mir-194-1, mmu-mir-5098, mmu-mir-7036a, mmu-mir-219c, mmu-mir-3063, mmu-mir-26b, mmu-mir-8102, mmu-mir-182, mmu-mir-3473a, mmu-mir-6914, mmu-let-7g, mmu-mir-6995, mmu-mir-6997, mmu-mir-505, mmu-mir-101a, mmu-mir-3473c, mmu-mir-491, mmu-mir-29a, mmu-mir-1306, mmu-let-7c-2, mmu-mir-7223, mmu-mir-8110, mmu-mir-12184, mmu-mir-5710, mmu-mir-185,
mmu-mir-7682, mmu-mir-6901, mmu-mir-6935, mmu-mir-6979, mmu-mir-12188, mmu-mir-7059, mmu-mir-16-1, mmu-mir-24-1, mmu-mir-33, mmu-mir-148b, mmu-mir-6976, mmu-mir-219a-1, mmu-mir-6966, mmu-mir-6926, mmu-mir-7667, mmu-mir-7a-1, mmu-mir-7016, mmu-mir-6927, mmu-mir-425, mmu-mir-1927, mmu-mir-98, mmu-mir-1983, mmu-mir-7074, mmu-mir-130b, mmu-mir-1932,
mmu-mir-5131, mmu-mir-697, mmu-mir-125b-1, mmu-mir-193a, mmu-mir-8092, mmu-mir-7663, mmu-mir-212, mmu-mir-6932, mmu-mir-7678, mmu-mir-7037, mmu-mir-199a-1, mmu-mir-8103, mmu-mir-7063, mmu-mir-326, mmu-mir-148a, mmu-mir-20a, mmu-mir-7b, mmu-mir-132, mmu-mir-3080, mmu-mir-3068, mmu-mir-183, mmu-mir-483, mmu-mir-2861, mmu-mir-7225, mmu-mir-6955,
mmu-mir-6387, mmu-mir-3473e, mmu-mir-7655, mmu-mir-7065, mmu-mir-188, mmu-mir-1901, mmu-mir-3077, mmu-mir-6407, mmu-mir-18a, mmu-mir-6911, mmu-mir-6359, mmu-mir-6996, mmu-mir-207, mmu-mir-5136, mmu-mir-301b, mmu-mir-3535, mmu-mir-6945, mmu-mir-186, mmu-mir-6915, mmu-mir-194-2, mmu-mir-466f-4, mmu-mir-330, mmu-mir-5621, mmu-mir-6960, mmu-mir-339,
mmu-mir-7052, mmu-mir-6541, mmu-mir-7118, mmu-mir-6898, mmu-mir-3473g, mmu-mir-1946b, mmu-mir-145a, mmu-mir-1933, mmu-mir-9718, mmu-mir-3081, mmu-mir-6980, mmu-mir-1938, mmu-mir-449b, mmu-mir-678, mmu-mir-718, mmu-mir-5129, mmu-mir-6769b, mmu-mir-6912, mmu-mir-6539, mmu-mir-1968, mmu-mir-6954, mmu-mir-7665, mmu-mir-1930, mmu-mir-1981, mmu-mir-8106

microRNA set: Pparg
